# tetradecylselenoacetic acid

Organism: Homo sapiens
Source: Harmonizome dataset CTD Gene-Chemical Interactions
Set type: chemical
Association: gene-chemical associations by manual literature curation
Measurement: association by literature curation

Genes (7):
IL10, IL2, IL4, PPARA, PPARD, PPARG, TNF

Link: http://ctdbase.org/detail.go?type=chem&acc=C410666
